# negative regulation of appetite by leptin-mediated signaling pathway

Organism: Canis lupus familiaris
Source: Gene Ontology annotations
Aspect: biological process
Evidence codes: IBA biological aspect of ancestor; IEA electronic annotation; ISS sequence or structural similarity

The series of molecular signals initiated by leptin binding to its receptor on the surface of a cell, which reduces appetite, the desire or physical craving for food.

Genes annotated directly (4):
- MKKS (MKKS centrosomal shuttling protein): involved in, IEA
- BBS2 (Bardet-Biedl syndrome 2): involved in, IEA
- LEP (leptin): involved in, IBA; IEA; ISS
- BBS4 (Bardet-Biedl syndrome 4): involved in, IEA

Identifier: GO:0038108
Synonyms: inhibition of appetite by leptin signaling; negative regulation of appetite by leptin-mediated signalling pathway; reduction of appetite by leptin-mediated signaling; suppression of appetite by leptin-mediated signaling pathway
Parent terms: is a negative regulation of appetite; is a leptin-mediated signaling pathway
